Organism: Homo sapiens
Source: Enrichr library Rare Diseases GeneRIF ARCHS4 Predictions
Set type: genes associated with a disease
Resource: https://www.ncbi.nlm.nih.gov/gene/about-generif

Genes (200):
ACIN1, RCC2, PIEZO1, NACC1, VARS1, MPRIP, HTT, CNOT1, MTCL2, SNRNP70, ZDHHC5, HNRNPU, ABL1, RNF169, INPPL1, LDB1, SERPINH1, HK1, ATP2A2, TRRAP, CCAR2, PCNX3, INTS1, PRRC2A, EIF3B,
AKT1, ANKRD52, GANAB, ATXN7L3, FBXL19, FUBP3, UPF1, TCF20, SLC39A7, UBE3C, UBR4, DDX42, MFGE8, SRRM2, ATP8B2, LAMC1, CANX, GALNT2, ABCC1, SLC12A4, NUP205, DNM2, MYH9, CLTC, WNK1,
PSMD3, PI4KA, EP400, LARP1, SMG5, SLC1A5, MDC1, AARS1, UGGT1, PBX2, AP2B1, NFE2L1, POLR2A, INCENP, CIC, SZRD1, SEC61A1, YBX1, PPP3R1, SEC16A, BAG6, PTPN23, HYOU1, EIF4G1, HCFC1,
BLTP2, VCL, MCM3AP, GTF3C1, PICALM, PRR12, MOGS, ZNF768, MFN2, TAF15, ERF, CHERP, NOP9, CMTR1, HNRNPL, CHPF2, USP19, ATN1, SUPT6H, CDC42BPB, MTOR, SLC7A1, RPTOR, FKBP10, GATAD2A,
UBP1, POFUT2, DAZAP1, GLYR1, PRRC2B, TAOK2, SEPTIN9, DHX37, PTBP1, CARM1, NSD1, EEF2, CHD4, P4HB, KDM5C, SENP3, FAM120A, NCOR2, DYNC1H1, LMNB2, POM121, DIDO1, U2AF2, SNRNP200, PRPF8,
ZC3H7B, NDST1, LONP1, ICMT, REXO1, FAM168B, XPOT, MYO1C, ILF3, ZFP91, WASH5P, SND1, PRKDC, TBC1D9B, BCL9L, SLC4A2, EIF4B, LRP1, PRKCSH, NUFIP2, MYBBP1A, STRN, GBF1, SYMPK, FLNA,
MINK1, MLEC, TRIP12, TRAPPC10, UBTF, HMGXB3, ATXN2L, PKD1P1, ARHGEF11, ACTN4, KPNB1, ARHGAP35, RAD23B, YWHAG, IPO7, CLUH, NPLOC4, PHRF1, NOMO1, AP3D1, VPS13D, LRRC59, GCN1, CAD, SKI,
SRCAP, SBF1, KIF1C, MAP4, SCAF1, KHSRP, CALR, HIRA, STRN4, RP11-958N24.1, TLN1, GPR107, HNRNPUL1, BTBD1, CNOT12, SETD1A, NUP153, HDLBP, HDGF, CIZ1, TRIO, SP1, URB1, TRIM28, HUWE1

Set: Brunoni syndrome
